# PMC6547541-13059 2019 1713 MOESM2 ESM.xlsx-PageRank DN-Unnamed 47

Organism: Homo sapiens
Source: Enrichr library Rummagene signatures
Set type: gene sets mined from supplementary tables of open-access papers
Resource: https://rummagene.com/

Labelled down (116):
- RAB27A (RAB27A, member RAS oncogene family)
- PTPN22 (protein tyrosine phosphatase non-receptor type 22)
- TCF3 (transcription factor 3)
- USP21 (ubiquitin specific peptidase 21)
- TRIM8 (tripartite motif containing 8)
- TNIP2 (TNFAIP3 interacting protein 2)
- RNF41 (ring finger protein 41)
- SPRED2 (sprouty related EVH1 domain containing 2)
- TRIM38 (tripartite motif containing 38)
- SMO (smoothened, frizzled class receptor)
- SRSF9 (serine and arginine rich splicing factor 9)
- ELP1 (elongator acetyltransferase complex subunit 1)
- U2AF2 (U2 small nuclear RNA auxiliary factor 2)
- KDM6A (lysine demethylase 6A)
- KLF6 (KLF transcription factor 6)
- SIRT6 (sirtuin 6)
- NME2 (NME/NM23 nucleoside diphosphate kinase 2)
- SATB1 (SATB homeobox 1)
- BUD23 (BUD23 rRNA methyltransferase and ribosome maturation factor)
- TADA3 (transcriptional adaptor 3)
- IRF7 (interferon regulatory factor 7)
- SAV1 (salvador family WW domain containing protein 1)
- PDPK2P (3-phosphoinositide dependent protein kinase 2, pseudogene)
- MAN2B1 (mannosidase alpha class 2B member 1)
- IREB2 (iron responsive element binding protein 2)
- STAT1 (signal transducer and activator of transcription 1)
- RNH1 (ribonuclease/angiogenin inhibitor 1)
- ZNF205 (zinc finger protein 205)
- RBM14 (RNA binding motif protein 14)
- MRTFA (myocardin related transcription factor A)
- NR2F2 (nuclear receptor subfamily 2 group F member 2)
- MED1 (mediator complex subunit 1)
- VTN (vitronectin)
- PRDM16 (PR/SET domain 16)
- TRADD (TNFRSF1A associated via death domain)
- TP53INP1 (tumor protein p53 inducible nuclear protein 1)
- TNFRSF1B (TNF receptor superfamily member 1B)
- ZFHX3 (zinc finger homeobox 3)
- SEC16B (SEC16 homolog B, endoplasmic reticulum export factor)
- PATZ1 (POZ/BTB and AT hook containing zinc finger 1)
- ZNF710 (zinc finger protein 710)
- YAP1 (Yes1 associated transcriptional regulator)
- REL (REL proto-oncogene, NF-kB subunit)
- PRKD2 (protein kinase D2)
- PIM1 (Pim-1 proto-oncogene, serine/threonine kinase)
- NCOA2 (nuclear receptor coactivator 2)
- NME2P1 (NME2 pseudogene 1)
- TRAF7 (TNF receptor associated factor 7)
- RAF1 (Raf-1 proto-oncogene, serine/threonine kinase)
- MNDA (myeloid cell nuclear differentiation antigen)
- RPL9 (ribosomal protein L9)
- TET2 (tet methylcytosine dioxygenase 2)
- ZNF219 (zinc finger protein 219)
- SMAD6 (SMAD family member 6)
- IGF2 (insulin like growth factor 2)
- PTK2B (protein tyrosine kinase 2 beta)
- SFPQ (splicing factor proline and glutamine rich)
- S1PR1 (sphingosine-1-phosphate receptor 1)
- MNAT1 (MNAT1 component of CDK activating kinase)
- PRR13 (proline rich 13)
- PYHIN1 (pyrin and HIN domain family member 1)
- TFPT (TCF3 fusion partner)
- MEGF8 (multiple EGF like domains 8)
- EP300 (EP300 lysine acetyltransferase)
- TAF11 (TATA-box binding protein associated factor 11)
- LTF (lactotransferrin)
- XRCC6 (X-ray repair cross complementing 6)
- MYBBP1A (MYB binding protein 1a)
- PLA2G10 (phospholipase A2 group X)
- NME1-NME2 (NME1-NME2 readthrough)
- HCFC1 (host cell factor C1)
- RBM15B (RNA binding motif protein 15B)
- HAMP (hepcidin antimicrobial peptide)
- PKIG (cAMP-dependent protein kinase inhibitor gamma)
- PCK1 (phosphoenolpyruvate carboxykinase 1)
- SNRPA (small nuclear ribonucleoprotein polypeptide A)
- SETD1B (SET domain containing 1B, histone lysine methyltransferase)
- SALL2 (spalt like transcription factor 2)
- LSM14A (LSM14A mRNA processing body assembly factor)
- PTPA (protein phosphatase 2 phosphatase activator)
- RPS6KB2 (ribosomal protein S6 kinase B2)
- LEPR (leptin receptor)
- RGS2 (regulator of G protein signaling 2)
- P2RY1 (purinergic receptor P2Y1)
- NOS1 (nitric oxide synthase 1)
- TRIB2 (tribbles pseudokinase 2)
- MECP2 (methyl-CpG binding protein 2)
- NKX6-1 (NK6 homeobox 1)
- LBH (LBH regulator of Wnt signaling pathway)
- LMNA (lamin A/C)
- MED10 (mediator complex subunit 10)
- ELAVL1 (ELAV like RNA binding protein 1)
- PRKDC (protein kinase, DNA-activated, catalytic subunit)
- SMARCD3 (SWI/SNF related BAF chromatin remodeling complex subunit D3)
- RB1CC1 (RB1 inducible coiled-coil 1)
- RBM14-RBM4 (RBM14-RBM4 readthrough)
- PDPK1 (3-phosphoinositide dependent protein kinase 1)
- JUN (Jun proto-oncogene, AP-1 transcription factor subunit)
- PIWIL4 (piwi like RNA-mediated gene silencing 4)
- SMARCD1 (SWI/SNF related BAF chromatin remodeling complex subunit D1)
- KAT5 (lysine acetyltransferase 5)
- RPL7 (ribosomal protein L7)
- TGIF2 (TGFB induced factor homeobox 2)
- ZNF880 (zinc finger protein 880)
- RTF1 (RTF1 homolog, Paf1/RNA polymerase II complex component)
- MNT (MAX network transcriptional repressor)
- TEAD4 (TEA domain transcription factor 4)
- POU6F2 (POU class 6 homeobox 2)
- NOP2 (NOP2 nucleolar protein)
- SUPT5H (SPT5 homolog, DSIF elongation factor subunit)
- PAWR (pro-apoptotic WT1 regulator)
- NR2F6 (nuclear receptor subfamily 2 group F member 6)
- STRAP (serine/threonine kinase receptor associated protein)
- MAML1 (mastermind like transcriptional coactivator 1)
- NUP85 (nucleoporin 85)
- USP16 (ubiquitin specific peptidase 16)

Study: PMC6547541
